Organism: Homo sapiens
Source: Harmonizome dataset DisGeNET Gene-Disease Associations
Set type: disease
Association: gene-disease associations curated from genetic association studies
Measurement: genetic association by data aggregation from genome-wide association and other genetic association studies

Genes (23):
TMEM67, COL18A1, RMND5A, GRHL3, ALX3, TFAP2A, SOX2, FKTN, CSF2, MSX2, SUFU, FUZ, MKS1, TP53, PAX3, TXNDC15, DNAI3, CASP9, BBS2, CASP8, LAMC2, CC2D2A, CASP3

Gene list: Encephalocele
A neural tube defect characterized by sac-like protrusions of the brain and the membranes that cover it through openings in the skull. (Human Phenotype Ontology, HP_0002084)
Link: https://www.disgenet.org/browser/0/1/0/C4551722
